# Bile Acids and Salts

Organism: Homo sapiens
Source: Harmonizome dataset CTD Gene-Chemical Interactions
Set type: chemical
Association: gene-chemical associations by manual literature curation
Measurement: association by literature curation

Genes (53):
- FABP1 (fatty acid binding protein 1)
- SULT2A1 (sulfotransferase family 2A member 1)
- PRKCA (protein kinase C alpha)
- MTOR (mechanistic target of rapamycin kinase)
- PTGS2 (prostaglandin-endoperoxide synthase 2)
- HNF4A (hepatocyte nuclear factor 4 alpha)
- NR0B2 (nuclear receptor subfamily 0 group B member 2)
- NR1H4 (nuclear receptor subfamily 1 group H member 4)
- STAT3 (signal transducer and activator of transcription 3)
- HSP90AB1 (heat shock protein 90 alpha family class B member 1)
- SLCO1B1 (solute carrier organic anion transporter family member 1B1)
- CYP27A1 (cytochrome P450 family 27 subfamily A member 1)
- CYP3A4 (cytochrome P450 family 3 subfamily A member 4)
- GPBAR1 (G protein-coupled bile acid receptor 1)
- VDR (vitamin D receptor)
- SLC10A4 (solute carrier family 10 member 4)
- SLCO1A2 (solute carrier organic anion transporter family member 1A2)
- ABCC2 (ATP binding cassette subfamily C member 2)
- NR1I3 (nuclear receptor subfamily 1 group I member 3)
- NR1I2 (nuclear receptor subfamily 1 group I member 2)
- MCL1 (MCL1 apoptosis regulator, BCL2 family member)
- KRT8 (keratin 8)
- SMAD3 (SMAD family member 3)
- EGFR (epidermal growth factor receptor)
- ABCC3 (ATP binding cassette subfamily C member 3)
- SLCO1B3 (solute carrier organic anion transporter family member 1B3)
- SOD2 (superoxide dismutase 2)
- ABCB4 (ATP binding cassette subfamily B member 4)
- KRT18 (keratin 18)
- HMGCR (3-hydroxy-3-methylglutaryl-CoA reductase)
- VIL1 (villin 1)
- ATP7B (ATPase copper transporting beta)
- RXRA (retinoid X receptor alpha)
- TP53 (tumor protein p53)
- CYP7A1 (cytochrome P450 family 7 subfamily A member 1)
- FGF19 (fibroblast growth factor 19)
- CNR1 (cannabinoid receptor 1)
- IKBKB (inhibitor of nuclear factor kappa B kinase subunit beta)
- SLC10A1 (solute carrier family 10 member 1)
- FGFR4 (fibroblast growth factor receptor 4)
- STAR (steroidogenic acute regulatory protein)
- IL6 (interleukin 6)
- ABCB11 (ATP binding cassette subfamily B member 11)
- ABCC4 (ATP binding cassette subfamily C member 4 (PEL blood group))
- SLC10A2 (solute carrier family 10 member 2)
- NFKB1 (nuclear factor kappa B subunit 1)
- EDN3 (endothelin 3)
- CDX2 (caudal type homeobox 2)
- GSTZ1 (glutathione S-transferase zeta 1)
- CFTR (CF transmembrane conductance regulator)
- LDLR (low density lipoprotein receptor)
- BAG3 (BAG cochaperone 3)
- RELA (RELA proto-oncogene, NF-kB subunit)

Link: http://ctdbase.org/detail.go?type=chem&acc=D001647
